Organism: Rattus norvegicus
Source: Gene Ontology annotations
Aspect: molecular function
Evidence codes: IBA biological aspect of ancestor; IDA direct assay; IEA electronic annotation

Genes annotated directly (3):
- Tacr1: enables, IEA
- Tacr2: enables, IEA
- Tacr3: enables, IDA PMID:1662278; IEA; IBA

GO term: tachykinin receptor activity
Combining with a tachykinin neuropeptide and transmitting the signal across the membrane by activating an associated G-protein.
Identifier: GO:0004995
Parent terms: is a neuropeptide receptor activity
Child terms with annotated genes: substance P receptor activity (1); substance K receptor activity (1); neuromedin K receptor activity (1)
